# ATPase activity, coupled to transmembrane movement of ions, phosphorylative mechanism (GO:0015662)

Organism: Danio rerio
Source: FishEnrichr library GO Molecular Function 2018
Set type: genes annotated to a Gene Ontology molecular function

Genes (18):
- atp2c1 (ATPase secretory pathway Ca2+ transporting 1)
- atp7a (ATPase copper transporting alpha)
- si:dkey-28b4
- atp2b2 (ATPase plasma membrane Ca2+ transporting 2)
- atp2a1 (ATPase sarcoplasmic/endoplasmic reticulum Ca2+ transporting 1)
- atp2b1a (ATPase plasma membrane Ca2+ transporting 1a)
- atp2b3b (ATPase plasma membrane Ca2+ transporting 3b)
- atp6v1c2 (ATPase H+ transporting V1 subunit C2)
- atp2b4 (ATPase plasma membrane Ca2+ transporting 4)
- atp6v1c1b (ATPase H+ transporting V1 subunit C1b)
- atp2a1l (ATPase sarcoplasmic/endoplasmic reticulum Ca2+ transporting 1, like)
- atp6v1c1a (ATPase H+ transporting V1 subunit C1a)
- atp6v0d1 (ATPase H+ transporting V0 subunit d1)
- atp2b3a (ATPase plasma membrane Ca2+ transporting 3a)
- atp2a2a (ATPase sarcoplasmic/endoplasmic reticulum Ca2+ transporting 2a)
- atp2a3 (ATPase sarcoplasmic/endoplasmic reticulum Ca2+ transporting 3)
- atp2a2b (ATPase sarcoplasmic/endoplasmic reticulum Ca2+ transporting 2b)
- atp2b1b (ATPase plasma membrane Ca2+ transporting 1b)
